TTNPB
Homo sapiens, DSigDB

Evidence: ChEMBL activity

Targets (9):
- CYP2D6 (cytochrome P450 family 2 subfamily D member 6 (gene/pseudogene)): AC50 12.59 nM; Potency 12.6 nM
- RARG (retinoic acid receptor gamma)
- RARB (retinoic acid receptor beta)
- NFKB1 (nuclear factor kappa B subunit 1): Potency 10000.0 nM
- GMNN (geminin DNA replication inhibitor): Potency 11220.2 nM
- CYP2C19 (cytochrome P450 family 2 subfamily C member 19): Potency 3981.1 nM; AC50 3981.07 nM
- RARA (retinoic acid receptor alpha)
- HSD17B10 (hydroxysteroid 17-beta dehydrogenase 10): Potency 25118.9 nM
- EHMT2 (euchromatic histone lysine methyltransferase 2): Potency 15848.9 nM
